ZNF266 (zinc finger protein 266)
Homo sapiens, ChEA3 tissue library, skin

Content: genes co-expressed with the factor in samples of this tissue

Co-expressed genes (300):
CAMK1D, AKR1B15, SALL1P1, ZAP70, OR8F1P, ITIH1, MINDY4, RP1-76C18.1, TMPRSS3, RP11-92C4.4, ALG1L8P, IGHVIV-44-1, RPH3A, TRMT10B, HNRNPA1P9, FAM197Y2, HEATR9, FAM197Y6, RP11-308D16.2, AC105052.1, HERC2P3, CFAP107, TRBV15, CLEC4GP1, CD177P1,
NLRP11, CICP14, PGBD4P1, ATG3P1, LINGO4, RP11-368J21.4, AP000889.1, SPANXN1, DUX4L52, RP11-12A20.7, RP11-419N10.5, IGHV3-76, AF146191.8, FAM197Y3, LL22NC03-23C6.15, IMMP1LP3, CICP8, OR2T7, RP11-203M5.6, RP1-202I21.3, KRT18P16, NBEAP1, RP11-632K21.6, CACNG3, VENTXP7,
RNASEH1P1, RP11-960H2.1, RPS29P26, RP11-670N15.2, MTCO2P32, ABHD17AP8, OR2L9P, FOXI2, CTC-422A18.1, RP11-432M8.21, CRIPTOP5, SIGLEC28P, NXPE2P1, RP11-432M8.4, RP1-298M8.1, GDPD1, RP11-747H12.1, RP11-504E21.1, RP11-432M8.5, FKBP4P8, OR5AN2P, USP17L11, MTCO1P52, LL22NC03-84E4.13, OR4A13P,
RP11-399L7.3, OR5G1P, OR10D5P, AC079325.6, RP11-548K12.5, RPS12P10, ARAFP1, RP5-1025A1.2, PABPC1P8, IRF5P1, AC006335.6, RPL6P5, IGKV2-23, LAT2, ZNF847P, RP11-627K11.5, IGHD3-16, RBMY2XP, CLUHP1, RP11-393N21.1, AC005626.3, RP11-81A1.8, RP11-775E10.1, OR8I1P, TBATA,
SAGE4P, TSPY11P, RP11-8L8.1, RP11-529A4.12, MEP1AP4, RP11-131M6.3, RP5-1014O16.9, RP11-688D15.2, RP5-1014O16.1, AC016696.1, TNP2, AP005242.1, OR2M5, MOXD2P, RP11-88L20.1, WFDC9, OR5J1P, UBQLN1P1, CTA-369K23.1, CTC-369M3.1, TSPY1, RP11-584P21.4, COX6B1P2, RP11-812E19.12, OR7E93P,
RP4-630C24.1, IGHV1OR16-1, TSPY13P, RP11-294C11.7, USP17L10, CTD-2358C21.2, OPN1LW, OR2A12, REG3A, HBBP1, MTND4P2, RP11-146P2.1, PROP1, OR5T2, SPAG11A, KLF2P3, ENPP7P9, LCNL1, WASF1P1, OR3B1P, MARK2P14, RP11-232A1.2, SIGLECL1, TRPC6P1, C7orf33,
TUBB7P, SLC25A20P1, RP1-13D10.2, IGKV1D-37, KCNK10, REG1A, GP9, ATP5F1AP4, MMP26, RP11-386M24.5, RP11-438O11.1, CAPNS1P1, RP11-598O8.1, ASB10, AC017028.1, CTD-2285G11.1, FEM1AP4, CELA1, VN1R32P, IGKV2D-14, IL31, MTCO1P30, RP11-14I2.2, RP11-597A11.3, SLC29A4P2,
CDY2B, OR5B2, OR8K2P, RP11-1315F8.2, OR8D4, NDUFA3P6, RP11-1379J22.7, MUC12, TUBA5P, RP11-441G8.1, MRPS16P2, CTB-60E11.11, RTP1, RP11-310K10.1, NPAP1P7, CH507-254M2.6, RP11-147B8.4, RP11-1236K1.8, CEACAM20, GRAP2, AC136616.3, AC109344.1, GPR152, RP11-321E2.6, PPP1R10P1,
CTD-2557P19.4, TRPC7, GABRB2, OR56A4, OR10C1, TTTY25P, RP11-665E10.1, AC026369.1, OR1P1, OR6Y1, RP11-382D8.5, MRPS31P1, CLUHP5, TLR9, RP11-756P10.1, GRPEL2P3, OR13Z1P, RP11-288G3.4, REG3G, GPR139, OR13A1, YBX1P5, RP11-12A20.8, CDY7P, Z95704.3,
CTD-2267D19.7, TSPY8, OR52Y1P, SRMP1, CICP24, FGF21, RP11-368M16.6, NANOS2, KRT125P, CDC14C, RP11-274J2.1, RP11-552J9.13, CICP17, RP11-452D2.2, CH507-9B2.2, PRR23D1, CEACAMP5, CTC-260E6.7, TKTL2, RP11-97I14.1, DUX4L16, RP3-406A7.1, VIPR2, ATP6V1G1P2, AC026150.6,
CHRM5, FAM90A24, RBMY1A1, CACNG2, SIX6, PTBP1P, PRAMEF35P, MC3R, SBK3, ECM1P2, OPALIN, RDH16, IGHVIII-38-1, GLDCP1, IFNWP9, RP3-369A17.2, PRR23D2, OR52U1P, OR5AP2, ANHX, RP11-216M21.1, AC018865.5, NDUFA3P3, RP11-478C6.1, OR2AE1,
CYP4A26P, NBPF21P, RP11-3K16.1, C20orf173, RP11-192B18.1, RP11-293A21.2, RP11-429O2.1, PHB1P20, AC079780.3, RP11-361M10.3, CA5AP1, DMP1, HTR3C, PRORY, RP1-300I2.3, ARF1P1, PRSS29P, FAM27D1, AC004004.2, RP11-98J23.1, PRSS3P3, CEACAM8, AC018712.2, MTATP6P22, HNRNPDP2
